# GLYR1 (glyoxylate reductase 1 homolog)

Organism: Homo sapiens
Source: ChEA3 tissue library, pancreas
Content: genes co-expressed with the factor in samples of this tissue

Co-expressed genes (300):
SEC24C, UBN1, BRD2, DDX23, DCTN1, PDPK1, GBF1, CNDP2, IPO13, ABR, UBTF, PYGO2, OGDH, NOP9, ELMO2, ARF3, TMEM214, SNRNP200, ANKFY1, ESYT1, CDC42BPB, NOMO1, TAF15, SLC35A4, ZNF592,
MADD, NCOA5, DNAJC11, PIGO, ARMH3, ZDHHC5, ZBTB40, NMT1, BLTP2, GNB1, LARP1, SNX1, HNRNPUL2-BSCL2, ERGIC1, EFR3A, RALGAPB, NOMO2, ATP1A1, PI4KA, ATP11A, BRPF3, COPA, ITPRIPL2, RAB5B, CERS2,
ARHGAP1, TMEM127, UBE4B, NUDCD3, POLR2A, SACM1L, POLDIP3, PARP4, TFCP2, WBP1L, ABLIM1, AC009237.11, FAM120A, GBA1, NOMO3, AP1B1, TEX261, SNX19, KCTD21, ATP2A2, PIP4K2C, VPS41, NFE2L1, KDM2A, NPTXR,
DYNC1LI2, ARHGEF11, CNNM3, ANKHD1-EIF4EBP3, ANKRD52, FBH1, RP11-566K19.5, HIF1AN, RGP1, GANAB, SUPT6H, SEC16A, SMG5, ZC3H7B, SCRN1, VPS52, CTNND1, OS9, PICALM, STIM1, HDLBP, WDTC1, RTL5, PLBD2, SIK2,
CASC3, ABCF1, CH507-236L23.2, CH507-338C24.2, PREPL, ATP2C1, ADD1, AC008746.5, EIF3C, COPG1, SEPTIN2, NPTN, ATP9A, PTPRK, CTNNA1, LRP11, PLEKHA6, DCAF1, DYNLL2, SRCAP, CD99L2, PCDHGB7, ADGRG1, NSF, PDXDC1,
GPR148, USP19, MBTPS1, RALGAPA2, TMEM63B, BCL2L2, KDM4A, ADCY6, RNF40, CTR9, RNF10, ACLY, CRAMP1, ZNF384, CASR, KLC2, TM9SF4, BAG6, PHF8, MED12, DAG1, GBA2, TBC1D5, PAFAH2, GSK3A,
WDR82, DNAJC14, EIF4G1, CPT1A, TBC1D2B, CPSF7, DIP2B, RP11-435F17.3, CMIP, CTSZ, PTGFRN, PPIP5K1, TAOK2, TPP1, ADAR, ABHD4, CSNK1D, PDCD6IP, WDR6, SEC61A1, GDI1, TBC1D14, SND1, HIRA, SMARCAL1,
JPT2, HSFX1, HTT, MAN2A2, CTCF, ABCB6, IQGAP1, ALAD, HUWE1, UBAP2L, VPS35L, EIF3A, SLC38A12, DPP3, UBP1, VAPB, ACVR1, TGOLN2, ANXA4, TRAF7, HEYL, UBFD1, ATRN, FIZ1, GPR119,
DHX38, IGF2R, POMT2, CAPRIN1, YTHDF3, CLSTN1, SLC4A2, GLS, INO80, ZMYND11, MYO1D, SKIC2, RIC8A, PRPF8, SMC1A, DDI2, UBE2Z, TBC1D13, TPRG1L, EIF4G2, GDA, SMG6, TMEM181, DLST, CLPTM1,
DYNC1I2, VAV2, U2AF2, HECTD3, SKI, NCDN, CLINT1, CCDC93, TEAD1, USP41P, SLC30A8, EPHX1, TMEM131, STT3A, UTP14C, MFN2, VPS11, PRRC2B, DENND11, NEO1, TNS3, EDC3, FAM168A, TATDN2, AGAP1,
RAB1B, CDS1, NFYA, GPR107, ARNT2, KIAA0319L, AHCYL1, POLG, TRIM44, SEL1L3, NUMA1, CYFIP1, SIPA1L3, HNRNPUL2, PKMP3, CDK14, CTC-756D1.1, KIDINS220, G6PC2, GALNT10, TUBB8P11, CEP104, MAN2B2, DDR1, CERK,
METTL13, TRIM26, RAB10, AHCYL2, SEC31A, UBE3B, ADCY1, TMEM164, ANGEL1, RAB11FIP3, TRIM25, ANXA9, ARFGEF1, SPTAN1, ARHGEF5, PUM2, RNF20, MAP4, CACNG4, EFCAB14, TMBIM1, UNC45A, NTN4, SPECC1L, CTDSP2
